Compound: ethinyl estradiol
Species: Homo sapiens
Database: DSigDB
Evidence: approved drug, ChEMBL activity

Targets (6):
- CYP2D6 (cytochrome P450 family 2 subfamily D member 6 (gene/pseudogene))
- NR1I3 (nuclear receptor subfamily 1 group I member 3)
- CYP2C9 (cytochrome P450 family 2 subfamily C member 9)
- NR3C1 (nuclear receptor subfamily 3 group C member 1): Potency 12589.3 nM
- CYP2C19 (cytochrome P450 family 2 subfamily C member 19)
- CYP1A2 (cytochrome P450 family 1 subfamily A member 2)
